# mantle cell lymphoma

Organism: Homo sapiens
Source: Rat Genome Database disease ontology annotations
Evidence codes: EXP inferred from experiment; IAGP association of genotype and phenotype; IDA direct assay; IEP expression pattern; IMP mutant phenotype; ISS sequence or structural similarity

A B-cell lymphocytic neoplasm due to CD5 positive antigen-naive pregerminal center B-cell within the mantle zone that surrounds normal germinal center follicles.

Genes annotated directly (18):
- CD79B (CD79b molecule): IEP PMID:10329919 | treatment, IMP PMID:17374736
- ATM (ATM serine/threonine kinase): IAGP from ClinVar PMID:23807571
- EIF4E (eukaryotic translation initiation factor 4E): EXP from CTD PMID:17148679
- TNFRSF10A (TNF receptor superfamily member 10a): IAGP PMID:16217763 | susceptibility, IAGP PMID:15531454
- GSK3B (glycogen synthase kinase 3 beta): EXP from CTD PMID:18787224
- CCND2 (cyclin D2): ISS from MouseDO
- PIK3CD (phosphatidylinositol-4,5-bisphosphate 3-kinase catalytic subunit delta): EXP from CTD PMID:23676220
- ARHGAP29 (Rho GTPase activating protein 29): EXP from CTD PMID:17488656
- BTK (Bruton tyrosine kinase): treatment, IMP PMID:23045577
- EIF4EBP1 (eukaryotic translation initiation factor 4E binding protein 1): EXP from CTD PMID:17148679
- CTNNB1 (catenin beta 1): EXP from CTD PMID:18787224
- WNT3 (Wnt family member 3): EXP from CTD PMID:18787224
- AK1 (adenylate kinase 1): EXP from CTD PMID:23676220
- CCND1 (cyclin D1): EXP from CTD PMID:22383795; IEP PMID:24060591
- CCDC50 (coiled-coil domain containing 50): IDA PMID:19641524
- WNT10A (Wnt family member 10A): EXP from CTD PMID:18787224
- MTOR (mechanistic target of rapamycin kinase): EXP from CTD PMID:17148679
- PRAME (PRAME nuclear receptor transcriptional regulator): IEP PMID:16620968

Identifier: DOID:0050746
Synonyms: Centrocytic Small-Cell Lymphoma; centrocytic small-cell lymphomas; Diffuse Lymphocytic Lymphoma, Poorly Differentiated; Lymphoma, Lymphocytic, Diffuse, Intermediate Differentiated; Lymphoma, Lymphocytic, Intermediate; Mantle-Cell Lymphomas
Parent terms: is a B-cell lymphoma
